Organism: Homo sapiens
Source: GenCC gene-disease validity submissions

Genes (1):
- THOC6 (THO complex subunit 6): moderate (autosomal recessive, Ambry Genetics); definitive (autosomal recessive, ClinGen) PMID:23621916 PMID:26739162; strong (autosomal recessive, Labcorp Genetics (formerly Invitae)) PMID:23621916 PMID:26739162; supportive (autosomal recessive, Orphanet) PMID:23621916; 2 more

Disease: THOC6-related developmental delay-microcephaly-facial dysmorphism syndrome
Identifier: MONDO:0013362
